Structure: Pcd20 neuroblast
Species: Drosophila melanogaster
Database: Alliance of Genome Resources curated wild-type expression
Description: Neuroblast 20 of the dorsal central protocerebrum.
Identifier: FBbt:00005997
Parent terms: is a dorsal central protocerebral neuroblast

Genes expressed here (1):
- tll (tailless): (embryonic stage 10, in situ reporter) PMID:12835380; (embryonic stage 11, in situ reporter) PMID:12835380
